TG(22:5(4Z,7Z,10Z,13Z,16Z)/18:1(9Z)/22:5(4Z,7Z,10Z,13Z,16Z))
Homo sapiens, Harmonizome dataset HMDB Metabolites of Enzymes

Link: http://www.hmdb.ca/metabolites/HMDB54989
Set type: metabolite
Association: protein-metabolite associations by manual literature curation
Measurement: association by literature curation

Genes (34):
- APOA4 (apolipoprotein A4)
- LIPE (lipase E, hormone sensitive type)
- LPL (lipoprotein lipase)
- LIPF (lipase F, gastric type)
- PNPLA4 (patatin like domain 4, phospholipase and triacylglycerol lipase)
- APOB (apolipoprotein B)
- LIPA (lipase A, lysosomal acid type)
- MGLL (monoglyceride lipase)
- PNPLA3 (patatin like domain 3, 1-acylglycerol-3-phosphate O-acyltransferase)
- LIPG (lipase G, endothelial type)
- APOA5 (apolipoprotein A5)
- MOGAT2 (monoacylglycerol O-acyltransferase 2)
- DGAT2 (diacylglycerol O-acyltransferase 2)
- PNLIPRP2 (pancreatic lipase related protein 2 (gene/pseudogene))
- CPT1B (carnitine palmitoyltransferase 1B)
- SLC27A1 (solute carrier family 27 member 1)
- PLB1 (phospholipase B1)
- PNLIPRP1 (pancreatic lipase related protein 1)
- MTTP (microsomal triglyceride transfer protein)
- APOA1 (apolipoprotein A1)
- MOGAT1 (monoacylglycerol O-acyltransferase 1)
- P4HB (prolyl 4-hydroxylase subunit beta)
- CD36 (CD36 molecule (CD36 blood group))
- CES1 (carboxylesterase 1)
- LIPC (lipase C, hepatic type)
- PNLIP (pancreatic lipase)
- APOE (apolipoprotein E)
- CETP (cholesteryl ester transfer protein)
- CPT2 (carnitine palmitoyltransferase 2)
- CEL (carboxyl ester lipase)
- CPT1A (carnitine palmitoyltransferase 1A)
- MOGAT3 (monoacylglycerol O-acyltransferase 3)
- APOC3 (apolipoprotein C3)
- DGAT1 (diacylglycerol O-acyltransferase 1)
